# Stroke susceptibility

Organism: Homo sapiens
Source: miEAA, MNDR precursor

microRNAs (136):
hsa-let-7a-1, hsa-let-7b, hsa-let-7c, hsa-let-7d, hsa-let-7e, hsa-let-7f-1, hsa-let-7g, hsa-let-7i, hsa-mir-101-1, hsa-mir-103a-1, hsa-mir-106a, hsa-mir-106b, hsa-mir-107, hsa-mir-1246, hsa-mir-1255a, hsa-mir-125b-1, hsa-mir-126, hsa-mir-1261, hsa-mir-1264, hsa-mir-1265, hsa-mir-1275, hsa-mir-1284, hsa-mir-129-1, hsa-mir-1290, hsa-mir-130a,
hsa-mir-130b, hsa-mir-132, hsa-mir-138-1, hsa-mir-140, hsa-mir-142, hsa-mir-144, hsa-mir-146b, hsa-mir-148b, hsa-mir-149, hsa-mir-150, hsa-mir-151a, hsa-mir-15a, hsa-mir-15b, hsa-mir-16-1, hsa-mir-16-2, hsa-mir-17, hsa-mir-181a-1, hsa-mir-182, hsa-mir-1827, hsa-mir-183, hsa-mir-184, hsa-mir-185, hsa-mir-186, hsa-mir-18a, hsa-mir-18b,
hsa-mir-191, hsa-mir-194-1, hsa-mir-195, hsa-mir-19a, hsa-mir-19b-1, hsa-mir-20a, hsa-mir-20b, hsa-mir-21, hsa-mir-212, hsa-mir-22, hsa-mir-222, hsa-mir-223, hsa-mir-23a, hsa-mir-23b, hsa-mir-24-1, hsa-mir-25, hsa-mir-26a-1, hsa-mir-26b, hsa-mir-27a, hsa-mir-27b, hsa-mir-299, hsa-mir-29a, hsa-mir-29b-1, hsa-mir-29c, hsa-mir-300,
hsa-mir-301a, hsa-mir-30a, hsa-mir-30b, hsa-mir-30c-1, hsa-mir-30d, hsa-mir-30e, hsa-mir-32, hsa-mir-320a, hsa-mir-324, hsa-mir-326, hsa-mir-331, hsa-mir-339, hsa-mir-342, hsa-mir-34a, hsa-mir-34b, hsa-mir-361, hsa-mir-362, hsa-mir-363, hsa-mir-374a, hsa-mir-378a, hsa-mir-381, hsa-mir-422a, hsa-mir-423, hsa-mir-425, hsa-mir-451a,
hsa-mir-484, hsa-mir-485, hsa-mir-486-1, hsa-mir-487b, hsa-mir-491, hsa-mir-494, hsa-mir-501, hsa-mir-513a-1, hsa-mir-519d, hsa-mir-519e, hsa-mir-532, hsa-mir-549a, hsa-mir-550a-1, hsa-mir-551b, hsa-mir-574, hsa-mir-584, hsa-mir-602, hsa-mir-628, hsa-mir-634, hsa-mir-637, hsa-mir-638, hsa-mir-642a, hsa-mir-652, hsa-mir-665, hsa-mir-668,
hsa-mir-7-1, hsa-mir-744, hsa-mir-765, hsa-mir-877, hsa-mir-888, hsa-mir-891a, hsa-mir-92a-1, hsa-mir-92b, hsa-mir-93, hsa-mir-933, hsa-mir-939
